Hemibagrus nemurus: curated Gene Ontology annotations
Source: UniProt-GOA
Evidence codes: ISS sequence or structural similarity

positive regulation of androgen secretion (biological process, GO:2000836)
- W8FL97 (Glycoprotein hormone subunit beta domain-containing protein): involved in, ISS
- W8FKN7 (Glycoprotein hormone subunit beta domain-containing protein): involved in, ISS

positive regulation of estradiol secretion (biological process, GO:2000866)
- W8FL97: involved in, ISS
- W8FKN7: involved in, ISS

positive regulation of gene expression (biological process, GO:0010628)
- W8FL97: involved in, ISS
- W8FKN7: involved in, ISS

follicle-stimulating hormone activity (molecular function, GO:0016913)
- W8FKN7: enables, ISS

follicle-stimulating hormone receptor binding (molecular function, GO:0031762)
- W8FL97: enables, ISS
- W8FKN7: enables, ISS

lutropin-choriogonadotropic hormone receptor binding (molecular function, GO:0031775)
- W8FL97: enables, ISS

protein heterodimerization activity (molecular function, GO:0046982)
- W8FPL5 (Glycoprotein hormones alpha chain): enables, ISS
- W8FL97: enables, ISS
